# forebrain radial glial cell differentiation

Organism: Canis lupus familiaris
Source: Gene Ontology annotations
Aspect: biological process
Evidence codes: IEA electronic annotation

The process in which neuroepithelial cells of the neural tube give rise to radial glial cells, specialized bipotential progenitors cells of the forebrain. Differentiation includes the processes involved in commitment of a cell to a specific fate.

Genes annotated directly (1):
- METTL14 (methyltransferase 14, N6-adenosine-methyltransferase non-catalytic subunit): involved in, IEA

Identifier: GO:0021861
Synonyms: radial glial cell differentiation in forebrain
Parent terms: is a radial glial cell differentiation; part of forebrain generation of neurons
